# NFIC (nuclear factor I C) (part 3 of 3)

Organism: Homo sapiens
Source: TFLink, small- and large-scale evidence

Targets, continued:
RAD9B, RADIL, RAE1, RAET1E, RAET1G, RAET1L, RAF1, RAG1, RAI1, RAI14, RALA, RALB, RALBP1, RALGAPA1, RALGAPA2, RALGPS1, RALGPS2, RAMAC, RANBP1, RANBP10, RANBP2, RANBP3, RANBP6, RANBP9, RANGAP1,
RAP1B, RAP1GAP, RAP2A, RAP2B, RAPGEF2, RAPGEF3, RAPGEF4, RAPGEF5, RAPGEF6, RAPGEFL1, RAPH1, RARA, RARB, RARS1, RARS2, RASA1, RASA3, RASAL1, RASAL2, RASEF, RASGEF1B, RASGRF1, RASGRP1, RASGRP3, RASGRP4,
RASIP1, RASL10B, RASSF10, RASSF3, RASSF4, RASSF5, RASSF8, RASSF9, RAVER2, RB1, RB1CC1, RBBP4, RBBP5, RBBP6, RBBP7, RBBP8, RBBP8NL, RBBP9, RBCK1, RBFOX2, RBIS, RBKS, RBL1, RBL2, RBM12,
RBM14, RBM15, RBM15B, RBM17, RBM18, RBM19, RBM20, RBM22, RBM25, RBM26, RBM28, RBM3, RBM33, RBM34, RBM39, RBM42, RBM43, RBM45, RBM47, RBM48, RBM4B, RBM5, RBM7, RBM8A, RBMS1,
RBMS3, RBMX, RBMXL1, RBP1, RBP2, RBP5, RBPJ, RBSN, RC3H2, RCAN1, RCBTB1, RCBTB2, RCC1, RCC2, RCCD1, RCHY1, RCL1, RCN1, RCN2, RCN3, RCOR1, RCOR2, RCOR3, RCSD1, RDH10,
RDH12, RDH13, RDH5, RDX, RECQL, RECQL4, RECQL5, REDIC1, REEP1, REEP4, REEP5, REL, RELA, RELCH, RELL1, RELN, REN, REP15, REPIN1, REPS1, RER1, RERE, RESF1, RETNLB, RETREG2,
RETSAT, REV1, REV3L, REX1BD, REXO2, REXO4, REXO5, RFC1, RFC2, RFC3, RFC4, RFC5, RFESD, RFFL, RFK, RFLNA, RFT1, RFTN1, RFWD3, RFX1, RFX2, RFX3, RFX4, RFX5, RFX8,
RFXANK, RGCC, RGL1, RGL2, RGL4, RGMB, RGN, RGP1, RGS1, RGS10, RGS12, RGS14, RGS2, RGS20, RGS22, RGS3, RGS5, RGS9, RGSL1, RHAG, RHBDD1, RHBDD2, RHBDD3, RHBDF1, RHBDF2,
RHBDL1, RHBDL2, RHCE, RHEX, RHNO1, RHO, RHOA, RHOB, RHOBTB2, RHOBTB3, RHOC, RHOF, RHOG, RHOH, RHOJ, RHOQ, RHOT1, RHOT2, RHPN2, RIBC2, RIC1, RIC8A, RIC8B, RIDA, RIGI,
RILP, RILPL2, RIMBP3, RIMOC1, RIMS1, RIMS2, RIMS3, RIMS4, RIN1, RIN2, RIN3, RING1, RINL, RIOK1, RIOK2, RIOK3, RIOX1, RIOX2, RIPK1, RIPK2, RIPK4, RIPOR1, RIPOR2, RIPOR3, RIT1,
RITA1, RLF, RLIG1, RLIM, RMC1, RMDN1, RMDN2, RMDN3, RMI1, RMI2, RMND1, RMND5B, RMP64, RNASE11, RNASE4, RNASE6, RNASE7, RNASE8, RNASEH1, RNASEH2C, RNASEK, RNASEK-C17orf49, RNASET2, RND1, RND2,
RND3, RNF10, RNF11, RNF111, RNF112, RNF113A, RNF114, RNF115, RNF121, RNF122, RNF123, RNF126, RNF128, RNF13, RNF130, RNF138, RNF144B, RNF145, RNF146, RNF148, RNF149, RNF151, RNF166, RNF168, RNF169,
RNF170, RNF175, RNF181, RNF182, RNF183, RNF185, RNF186, RNF187, RNF19A, RNF19B, RNF212, RNF213, RNF214, RNF215, RNF216, RNF217, RNF220, RNF223, RNF224, RNF225, RNF227, RNF24, RNF25, RNF26, RNF31,
RNF32, RNF34, RNF38, RNF39, RNF40, RNF43, RNF7, RNFT1, RNFT2, RNH1, RNMT, RNPC3, RNPEP, RNPEPL1, RNPS1, RO60, ROBO1, ROBO3, ROBO4, ROCK1, ROR1, RORA, RORC, RPA1, RPA2,
RPA3, RPA4, RPAIN, RPAP1, RPAP2, RPE65, RPF1, RPF2, RPGRIP1, RPGRIP1L, RPH3AL, RPIA, RPL10, RPL10A, RPL11, RPL12, RPL13, RPL13A, RPL14, RPL15, RPL17, RPL17-C18orf32, RPL18A, RPL19, RPL21,
RPL22, RPL23, RPL23A, RPL24, RPL26, RPL26L1, RPL27, RPL27A, RPL28, RPL29, RPL3, RPL31, RPL32, RPL34, RPL35, RPL35A, RPL36, RPL37, RPL37A, RPL38, RPL4, RPL5, RPL6, RPL7, RPL7A,
RPL7L1, RPL8, RPL9, RPLP0, RPLP2, RPN1, RPN2, RPP14, RPP25L, RPRD1B, RPS10, RPS10-NUDT3, RPS11, RPS12, RPS13, RPS14, RPS15, RPS15A, RPS16, RPS17, RPS18, RPS19, RPS19BP1, RPS2, RPS20,
RPS21, RPS23, RPS24, RPS25, RPS26, RPS27, RPS27L, RPS28, RPS29, RPS3, RPS3A, RPS4X, RPS6, RPS6KA1, RPS6KA2, RPS6KA4, RPS6KB2, RPS7, RPS8, RPS9, RPSA, RPTOR, RPUSD1, RPUSD4, RRAD,
RRAGA, RRAGB, RRAGC, RRAS, RRAS2, RRBP1, RREB1, RRM1, RRM2, RRM2B, RRN3, RRP1, RRP12, RRP15, RRP1B, RRP7A, RRP8, RRP9, RRS1, RSAD1, RSAD2, RSBN1, RSF1, RSL24D1, RSPH3,
RSPO2, RSPRY1, RSRC1, RSRC2, RSRP1, RSU1, RTBDN, RTCA, RTEL1, RTEL1-TNFRSF6B, RTF2, RTKN, RTKN2, RTL10, RTL3, RTL4, RTL6, RTL8A, RTL8B, RTN3, RTN4, RTN4IP1, RTN4R, RTN4RL2, RTTN,
RUBCN, RUFY1, RUNDC3A, RUNX1, RUNX1T1, RUNX2, RUNX3, RUSC1, RUSC2, RUVBL1, RWDD1, RWDD2A, RWDD2B, RXFP1, RXFP3, RXFP4, RXRA, RXRB, RYK, RYR1, RYR3, S100A1, S100A10, S100A11, S100A13,
S100A14, S100A16, S100A2, S100A3, S100A4, S100A7A, S100Z, S1PR1, SAA1, SAA4, SAAL1, SAC3D1, SACK1A, SACK1B, SACK1E, SACK1F, SACK1G, SACM1L, SAE1, SAFB, SAFB2, SALL1, SALL4, SAMD10, SAMD11,
SAMD13, SAMD14, SAMD3, SAMD4A, SAMD4B, SAMD5, SAMD9, SAMD9L, SAMM50, SAMSN1, SANBR, SAP130, SAP18, SAP30, SAP30BP, SAP30L, SAPCD2, SAR1A, SAR1B, SARDH, SART1, SASH1, SASS6, SAT1, SATB2,
SAV1, SAXO1, SAXO6, SBF1, SBF2, SBK3, SBNO1, SBNO2, SBSPON, SC5D, SCAF1, SCAF11, SCAF8, SCAI, SCAMP1, SCAMP3, SCAMP4, SCAP, SCAPER, SCARA3, SCARA5, SCARB2, SCARF2, SCD, SCEL,
SCFD1, SCFD2, SCG5, SCGB1D2, SCGB2A1, SCGB2B2, SCIMP, SCLT1, SCLY, SCMH1, SCML1, SCML2, SCN1A, SCN2A, SCN4A, SCN4B, SCN8A, SCNM1, SCNN1A, SCNN1D, SCNN1G, SCO1, SCO2, SCOC, SCP2,
SCPEP1, SCRG1, SCRIB, SCRN1, SCRN2, SCRN3, SCRT2, SCT, SCUBE1, SCUBE2, SCX, SCYGR1, SCYL1, SCYL2, SDAD1, SDC1, SDC2, SDC4, SDCBP, SDCBP2, SDCCAG8, SDE2, SDF4, SDHAF2, SDHAF3,
SDHC, SDHD, SDK1, SDS, SDSL, SEC11A, SEC11C, SEC13, SEC14L1, SEC14L2, SEC14L4, SEC16A, SEC22A, SEC22B, SEC22C, SEC23A, SEC23IP, SEC24A, SEC24D, SEC31A, SEC31B, SEC61A2, SEC62, SECISBP2, SECISBP2L,
SECTM1, SEH1L, SEL1L, SEL1L3, SELENBP1, SELENOF, SELENOH, SELENOI, SELENON, SELENOP, SELENOT, SELENOW, SELL, SELPLG, SEM1, SEMA3A, SEMA3B, SEMA3C, SEMA3D, SEMA3E, SEMA3F, SEMA4A, SEMA4B, SEMA4C, SEMA4D,
SEMA4F, SEMA5B, SEMA6A, SENP1, SENP3, SENP3-EIF4A1, SENP5, SENP6, SENP7, SEPHS1, SEPHS2, SEPSECS, SEPTIN1, SEPTIN10, SEPTIN11, SEPTIN2, SEPTIN3, SEPTIN5, SEPTIN7, SEPTIN8, SEPTIN9, SERAC1, SERBP1, SERF2, SERGEF,
SERINC2, SERINC4, SERINC5, SERP1, SERPINA1, SERPINA10, SERPINA11, SERPINA12, SERPINA3, SERPINA5, SERPINA7, SERPINB1, SERPINB10, SERPINB2, SERPINB6, SERPINB7, SERPINB8, SERPINB9, SERPINC1, SERPINE1, SERPINE2, SERPINF1, SERPINF2, SERPINH1, SERPINI1,
SERTAD2, SERTAD3, SERTAD4, SESN1, SESN2, SESN3, SET, SETBP1, SETD1A, SETD1B, SETD2, SETD3, SETD5, SETD6, SETD9, SETDB1, SETDB2, SETX, SEZ6, SF3A2, SF3A3, SF3B1, SF3B2, SF3B3, SF3B4,
SF3B5, SF3B6, SFI1, SFN, SFPQ, SFR1, SFRP5, SFSWAP, SFT2D1, SFT2D3, SFTPB, SFTPC, SFTPD, SFXN2, SFXN5, SGCD, SGF29, SGIP1, SGK1, SGK2, SGMS1, SGMS2, SGO1, SGO2, SGPL1,
SGPP1, SGPP2, SGSH, SGSM1, SGSM2, SGTA, SGTB, SH2B1, SH2B2, SH2B3, SH2D3A, SH2D4A, SH2D5, SH2D6, SH2D7, SH3BGR, SH3BGRL, SH3BGRL2, SH3BP1, SH3BP2, SH3BP4, SH3D19, SH3GL1, SH3GL2, SH3GLB1,
SH3GLB2, SH3KBP1, SH3PXD2A, SH3PXD2B, SH3RF1, SH3RF2, SH3RF3, SH3TC1, SH3TC2, SH3YL1, SHANK2, SHARPIN, SHB, SHC1, SHC3, SHC4, SHCBP1, SHF, SHFL, SHISA5, SHISA9, SHKBP1, SHLD1, SHLD2, SHLD3,
SHMT1, SHOC2, SHPK, SHPRH, SHQ1, SHROOM3, SHTN1, SIAH1, SIAH2, SIDT1, SIGIRR, SIGMAR1, SIK2, SIK3, SIKE1, SIL1, SIM2, SINHCAF, SIPA1L1, SIPA1L3, SIRAL1, SIRAL2, SIRPA, SIRPB1, SIRPG,
SIRT1, SIRT3, SIRT4, SIVA1, SIX2, SIX5, SKA2, SKA3, SKAP2, SKI, SKIC2, SKIC3, SKIC8, SKIDA1, SKIL, SKP1, SLA2, SLAIN1, SLAIN2, SLAMF1, SLBP, SLC10A2, SLC10A4, SLC10A7, SLC11A2,
SLC12A1, SLC12A7, SLC12A8, SLC13A3, SLC14A1, SLC15A2, SLC15A4, SLC16A1, SLC16A11, SLC16A13, SLC16A3, SLC16A5, SLC16A6, SLC17A1, SLC17A2, SLC17A5, SLC17A6, SLC17A7, SLC17A9, SLC18B1, SLC19A1, SLC19A2, SLC19A3, SLC1A2, SLC1A4,
SLC1A5, SLC20A1, SLC20A2, SLC22A10, SLC22A11, SLC22A16, SLC22A23, SLC22A24, SLC22A25, SLC22A4, SLC22A5, SLC22A8, SLC22A9, SLC23A1, SLC24A1, SLC25A1, SLC25A10, SLC25A11, SLC25A12, SLC25A13, SLC25A14, SLC25A15, SLC25A16, SLC25A19, SLC25A20,
SLC25A23, SLC25A24, SLC25A25, SLC25A26, SLC25A27, SLC25A28, SLC25A3, SLC25A32, SLC25A33, SLC25A35, SLC25A36, SLC25A37, SLC25A38, SLC25A39, SLC25A4, SLC25A40, SLC25A44, SLC25A45, SLC25A46, SLC25A51, SLC26A11, SLC26A2, SLC26A7, SLC26A8, SLC27A1,
SLC27A2, SLC27A3, SLC27A4, SLC27A5, SLC28A1, SLC28A3, SLC29A1, SLC29A2, SLC29A3, SLC2A1, SLC2A13, SLC2A14, SLC2A2, SLC2A3, SLC2A4, SLC2A4RG, SLC2A5, SLC2A8, SLC2A9, SLC30A1, SLC30A10, SLC30A5, SLC30A6, SLC30A7, SLC30A9,
SLC31A1, SLC31A2, SLC33A1, SLC33A2, SLC34A1, SLC34A2, SLC34A3, SLC35A2, SLC35A3, SLC35A4, SLC35A5, SLC35B1, SLC35B2, SLC35B3, SLC35B4, SLC35C1, SLC35D1, SLC35D2, SLC35D4, SLC35E1, SLC35E2A, SLC35E2B, SLC35E4, SLC35F2, SLC35F5,
SLC35F6, SLC36A1, SLC37A2, SLC37A3, SLC38A10, SLC38A12, SLC38A2, SLC38A6, SLC38A7, SLC38A8, SLC38A9, SLC39A1, SLC39A10, SLC39A11, SLC39A13, SLC39A14, SLC39A2, SLC39A3, SLC39A4, SLC39A6, SLC39A7, SLC39A8, SLC3A2, SLC41A1, SLC41A2,
SLC41A3, SLC43A1, SLC43A2, SLC44A1, SLC44A2, SLC44A4, SLC45A2, SLC45A4, SLC46A1, SLC46A2, SLC47A2, SLC48A1, SLC49A4, SLC4A2, SLC4A4, SLC4A5, SLC4A7, SLC4A8, SLC50A1, SLC51A, SLC51B, SLC5A1, SLC5A3, SLC5A5, SLC5A6,
SLC60A1, SLC60A2, SLC61A1, SLC66A1LP, SLC66A2, SLC66A3, SLC67A1, SLC67A1-AS, SLC67A2, SLC68A1, SLC6A12, SLC6A13, SLC6A16, SLC6A20, SLC6A3, SLC6A6, SLC6A9, SLC71A1, SLC71A2, SLC71A3P, SLC75A1, SLC7A1, SLC7A11, SLC7A2, SLC7A4,
SLC7A5, SLC7A6, SLC7A6OS, SLC7A7, SLC7A8, SLC8A2, SLC9A1, SLC9A5, SLC9A7, SLC9A9, SLC9B1, SLC9D1, SLCO1B3, SLCO2A1, SLCO2B1, SLCO3A1, SLCO4A1, SLF1, SLFN12, SLFN12L, SLFN13, SLFN5, SLIRP, SLIT2, SLIT3,
SLITRK5, SLITRK6, SLMAP, SLPI, SLU7, SLURP2, SLX4, SLX4IP, SLX9, SMAD1, SMAD2, SMAD3, SMAD4, SMAD5, SMAD6, SMAD7, SMAD9, SMAP2, SMARCA1, SMARCA2, SMARCA4, SMARCAD1, SMARCAL1, SMARCC2, SMARCD1,
SMARCD2, SMARCD3, SMARCE1, SMC1B, SMC2, SMC3, SMC4, SMC5, SMC6, SMCO2, SMCO4, SMCR8, SMG1, SMG5, SMG6, SMG7, SMG8, SMG9, SMIM1, SMIM10, SMIM10L1, SMIM12, SMIM13, SMIM14, SMIM15,
SMIM19, SMIM20, SMIM22, SMIM26, SMIM29, SMIM30, SMIM36, SMIM7, SMKR1, SMLR1, SMNDC1, SMO, SMOX, SMPD1, SMPD2, SMPD3, SMPD4, SMS, SMUG1, SMURF2, SMYD1, SMYD2, SMYD3, SMYD4, SNAP23,
SNAP25, SNAP29, SNAP47, SNAPC1, SNAPC2, SNAPC3, SNAPC4, SNAPC5, SNCG, SND1, SNED1, SNF8, SNIP1, SNORC, SNRK, SNRNP200, SNRNP25, SNRNP27, SNRNP35, SNRNP48, SNRNP70, SNRPA, SNRPA1, SNRPB, SNRPB2,
SNRPC, SNRPD1, SNRPD2, SNRPD3, SNRPE, SNRPG, SNTB1, SNTB2, SNUPN, SNX1, SNX11, SNX12, SNX13, SNX14, SNX15, SNX16, SNX17, SNX18, SNX19, SNX22, SNX25, SNX27, SNX29, SNX3, SNX30,
SNX31, SNX33, SNX5, SNX7, SNX8, SOAT1, SOCS1, SOCS2, SOCS3, SOCS4, SOCS5, SOCS6, SOCS7, SOD1, SOD2, SOD3, SORBS1, SORBS2, SORBS3, SORD, SORL1, SORT1, SOS1, SOS2, SOWAHC,
SOWAHD, SOX12, SOX13, SOX14, SOX17, SOX5, SOX6, SOX7, SOX9, SP1, SP100, SP110, SP140, SP140L, SP3, SP5, SP7, SP8, SP9, SPAAR, SPACA5, SPACA6, SPACA7, SPACDR, SPAG1,
SPAG16, SPAG4, SPAG5, SPAG6, SPAG7, SPAG8, SPAG9, SPARC, SPART, SPAST, SPATA1, SPATA12, SPATA13, SPATA17, SPATA2, SPATA20, SPATA24, SPATA2L, SPATA4, SPATA6L, SPATS2, SPATS2L, SPC24, SPC25, SPCS1,
SPCS2, SPDYC, SPECC1, SPECC1L, SPEF1, SPEF2, SPG11, SPG21, SPG7, SPHK1, SPHK2, SPIB, SPIDR, SPIN2B, SPIN4, SPINK13, SPINK4, SPINK9, SPINT2, SPIRE1, SPIRE2, SPMAP2L, SPMIP5, SPMIP8, SPN,
SPNS1, SPNS2, SPNS3, SPOCD1, SPON2, SPOP, SPOUT1, SPP1, SPPL2A, SPPL2B, SPPL3, SPR, SPRED1, SPRED2, SPRING, SPRY1, SPRY2, SPRY4, SPRYD3, SPRYD4, SPSB1, SPSB2, SPSB3, SPSB4, SPTA1,
SPTAN1, SPTB, SPTBN1, SPTBN5, SPTLC1, SPX, SQSTM1, SRA1, SRARP, SRBD1, SRCAP, SRCIN1, SRD5A1, SREBF1, SREBF2, SREK1, SREK1IP1, SRFBP1, SRGAP1, SRGAP2, SRGAP3, SRGN, SRI, SRM, SRMS,
SRP19, SRP54, SRP68, SRP9, SRPK1, SRPK2, SRPRA, SRPX2, SRRD, SRRM1, SRRM2, SRRM3, SRRM5, SRRT, SRSF1, SRSF10, SRSF11, SRSF2, SRSF3, SRSF4, SRSF6, SRSF7, SRSF8, SRXN1, SS18,
SS18L1, SS18L2, SSBP1, SSBP2, SSBP3, SSBP4, SSC4D, SSC5D, SSH1, SSH3, SSNA1, SSPN, SSR1, SSR2, SSR3, SSTR5, SSU72, SSUH2, SSX2IP, ST13, ST14, ST20, ST3GAL1, ST3GAL2, ST3GAL5,
ST3GAL6, ST6GAL1, ST6GAL2, ST6GALNAC3, ST6GALNAC4, ST6GALNAC5, ST6GALNAC6, ST7, ST7L, ST8SIA1, ST8SIA4, ST8SIA5, ST8SIA6, STAG1, STAG2, STAM, STAM2, STAMBP, STAP1, STAP2, STAR, STARD10, STARD13, STARD3NL, STARD4,
STARD7, STARD8, STARD9, STAT1, STAT2, STAT3, STAT4, STAT5B, STAT6, STAU1, STAU2, STC2, STEAP2, STEAP3, STEEP1, STIL, STIM1, STIM2, STING1, STIP1, STK10, STK11IP, STK16, STK17A, STK17B,
STK24, STK25, STK3, STK32C, STK35, STK36, STK38, STK38L, STK4, STK40, STKLD1, STMN1, STMN3, STMND1, STMP1, STN1, STOML1, STOML2, STON1, STON2, STOX1, STPG1, STPG3, STPG4, STRA6,
STRADA, STRADB, STRAP, STRBP, STRC, STRIP1, STRN, STRN3, STT3A, STT3B, STUB1, STUM, STX10, STX12, STX16, STX16-NPEPL1, STX17, STX18, STX19, STX1A, STX1B, STX3, STX4, STX5, STX6,
STX8, STXBP1, STXBP3, STXBP4, STXBP6, STYK1, STYXL1, SUB1, SUCLA2, SUCLG1, SUCLG2, SUCNR1, SUCO, SUDS3, SUFU, SUGCT, SUGP1, SUGP2, SUGT1, SULT1A1, SULT1A2, SULT1B1, SULT1C2, SULT1E1, SULT2A1,
SULT2B1, SUMF1, SUMF2, SUMO2, SUMO3, SUN1, SUN2, SUN5, SUPT16H, SUPT20H, SUPT3H, SUPT4H1, SUPT5H, SUPT7L, SUPV3L1, SUSD1, SUSD2, SUSD3, SUSD4, SUV39H1, SUV39H2, SV2A, SV2C, SVBP, SVEP1,
SVIL, SVIP, SVOP, SVOPL, SWAP70, SWT1, SYAP1, SYBU, SYCE2, SYCN, SYCP2, SYCP2L, SYDE1, SYDE2, SYF2, SYK, SYMPK, SYNC, SYNCRIP, SYNDIG1, SYNDIG1L, SYNE1, SYNE2, SYNE3, SYNE4,
SYNGAP1, SYNGR2, SYNGR4, SYNJ1, SYNJ2, SYNJ2BP, SYNJ2BP-COX16, SYNPO, SYNPO2L, SYNRG, SYP, SYPL1, SYPL2, SYSRN, SYT1, SYT12, SYT17, SYT6, SYT7, SYT8, SYTL1, SYTL2, SYTL3, SYTL4, SYVN1,
SZRD1, SZT2, TAB1, TAB2, TAB3, TACC1, TACC2, TACC3, TACO1, TACR1, TACSTD2, TADA1, TADA3, TAF1, TAF10, TAF11, TAF13, TAF15, TAF1A, TAF1B, TAF1C, TAF1D, TAF2, TAF3, TAF4,
TAF4B, TAF5, TAF6, TAF7, TAF7L, TAF8, TAF9, TAFA2, TAFAZZIN, TAGAP, TAGLN, TAGLN2, TAMALIN, TANC1, TANC2, TANGO6, TANK, TAOK1, TAP1, TAP2, TAPBPL, TARBP1, TARBP2, TARDBP, TARS1,
TARS2, TAS1R1, TAS2R14, TAS2R30, TAS2R41, TASL, TATDN1, TATDN2, TATDN3, TAX1BP3, TBATA, TBC1D1, TBC1D10A, TBC1D10B, TBC1D10C, TBC1D12, TBC1D13, TBC1D14, TBC1D15, TBC1D16, TBC1D17, TBC1D19, TBC1D20, TBC1D22A, TBC1D22B,
TBC1D23, TBC1D24, TBC1D29P, TBC1D2B, TBC1D30, TBC1D4, TBC1D5, TBC1D7, TBC1D8, TBC1D8B, TBC1D9, TBC1D9B, TBCB, TBCC, TBCD, TBCEL, TBCK, TBK1, TBKBP1, TBL1X, TBL1XR1, TBL2, TBL3, TBP, TBPL1,
TBX1, TBX10, TBX15, TBX18, TBX19, TBX2, TBX3, TBX4, TBXAS1, TCAF1, TCAIM, TCAP, TCEA1, TCEA2, TCEAL4, TCEANC, TCEANC2, TCF12, TCF20, TCF3, TCF4, TCF7, TCF7L2, TCFL5, TCIM,
TCIRG1, TCOF1, TCP11, TCP11L1, TCP11L2, TCTA, TCTN1, TCTN2, TCTN3, TDG, TDP1, TDP2, TDRD3, TDRD7, TDRKH, TEAD1, TEAD2, TEAD3, TEC, TECPR1, TECPR2, TECR, TEDC1, TEF, TEFM,
TEN1, TENM3, TENM4, TENT2, TENT4A, TENT4B, TENT5A, TENT5B, TEPSIN, TERF2, TERF2IP, TES, TESK2, TESMIN, TESPA1, TET1, TET2, TEX10, TEX14, TEX19, TEX2, TEX30, TEX38, TEX9, TF,
TFAM, TFAP2A, TFAP2C, TFAP4, TFB1M, TFB2M, TFDP1, TFDP2, TFE3, TFEB, TFEC, TFF1, TFIP11, TFPI, TFPI2, TFPT, TFR2, TFRC, TG, TGDS, TGFA, TGFB1, TGFB1I1, TGFBI, TGFBR2,
TGFBR3, TGFBRAP1, TGIF1, TGM2, TGM5, TGOLN2, TGS1, THADA, THAP1, THAP10, THAP12, THAP3, THAP4, THAP5, THAP6, THAP7, THAP8, THAP9, THBS1, THBS2, THBS4, THEM4, THEM6, THG1L, THOC1,
THOC2, THOC5, THOC6, THRA, THRAP3, THRB, THSD4, THSD8, THTPA, THUMPD1, THUMPD3, TIA1, TIAL1, TICAM1, TICAM2, TICRR, TIE1, TIFA, TIGD1, TIGD2, TIGD4, TIGD5, TIGD6, TIGD7, TIGIT,
TIMCC, TIMM10, TIMM10B, TIMM13, TIMM17A, TIMM17B, TIMM21, TIMM22, TIMM23, TIMM23B, TIMM29, TIMM44, TIMM50, TIMM8A, TIMM8B, TIMM9, TIMMDC1, TIMP1, TIMP2, TINAG, TINAGL1, TINF2, TIPARP, TIPE1, TIPIN,
TIRAP, TJAP1, TJP1, TJP2, TJP3, TK1, TK2, TKFC, TKTL2, TLCD1, TLCD3B, TLCD4, TLCD4-RWDD3, TLE1, TLE2, TLE3, TLE4, TLE5, TLE6, TLK1, TLK2, TLL1, TLL2, TLN1, TLN2,
TLNRD1, TLR1, TLR10, TLR4, TLR5, TLR6, TLR7, TLR9, TLX3, TM2D1, TM4SF1, TM4SF4, TM4SF5, TM7SF2, TM7SF3, TM9SF1, TM9SF3, TM9SF4, TMA16, TMBIM1, TMBIM4, TMBIM6, TMC1, TMC4, TMC5,
TMC6, TMC8, TMCC1, TMCC2, TMCC3, TMCO1, TMCO4, TMCO6, TMED1, TMED2, TMED3, TMED5, TMED7, TMED9, TMEM100, TMEM102, TMEM105, TMEM106A, TMEM106B, TMEM106C, TMEM11, TMEM115, TMEM116, TMEM120B, TMEM123,
TMEM126A, TMEM126B, TMEM127, TMEM129, TMEM131, TMEM131L, TMEM134, TMEM138, TMEM139, TMEM140, TMEM147, TMEM14B, TMEM14C, TMEM154, TMEM156, TMEM160, TMEM161B, TMEM163, TMEM167A, TMEM167B, TMEM170A, TMEM177, TMEM178B, TMEM179B, TMEM18,
TMEM183A, TMEM184A, TMEM184B, TMEM185B, TMEM186, TMEM187, TMEM192, TMEM198, TMEM200A, TMEM200B, TMEM201, TMEM203, TMEM204, TMEM208, TMEM209, TMEM212, TMEM214, TMEM217, TMEM221, TMEM222, TMEM223, TMEM225B, TMEM229B, TMEM230, TMEM232,
TMEM233, TMEM239, TMEM242, TMEM243, TMEM244, TMEM245, TMEM247, TMEM248, TMEM25, TMEM250, TMEM253, TMEM254, TMEM255A, TMEM256, TMEM256-PLSCR3, TMEM258, TMEM259, TMEM260, TMEM263, TMEM267, TMEM273, TMEM33, TMEM35B, TMEM37, TMEM38A,
TMEM39A, TMEM41A, TMEM42, TMEM44, TMEM50A, TMEM50B, TMEM51, TMEM52, TMEM53, TMEM54, TMEM59, TMEM60, TMEM63A, TMEM63B, TMEM64, TMEM67, TMEM68, TMEM69, TMEM70, TMEM79, TMEM80, TMEM86A, TMEM87A, TMEM87B, TMEM9,
TMEM91, TMEM94, TMEM95, TMEM9B, TMIE, TMIGD3, TMOD1, TMOD3, TMOD4, TMPO, TMPRSS4, TMPRSS6, TMSB10, TMSB15A, TMSB15B, TMSB4X, TMT1A, TMT1B, TMTC2, TMTC3, TMUB2, TMX1, TMX2, TMX4, TNC,
TNF, TNFAIP1, TNFAIP2, TNFAIP3, TNFAIP6, TNFAIP8, TNFRSF10A, TNFRSF10B, TNFRSF10D, TNFRSF11A, TNFRSF11B, TNFRSF12A, TNFRSF13B, TNFRSF14, TNFRSF17, TNFRSF18, TNFRSF19, TNFRSF25, TNFRSF4, TNFRSF8, TNFSF11, TNFSF13, TNFSF14, TNFSF18, TNFSF4,
TNIK, TNIP1, TNIP2, TNIP3, TNK1, TNK2, TNKS, TNKS2, TNNC1, TNNC2, TNNI2, TNNI3, TNNI3K, TNNT1, TNPO1, TNPO2, TNPO3, TNRC18, TNRC6A, TNRC6B, TNRC6C, TNS1, TNS2, TNS3, TNS4,
TOB1, TOB2, TOE1, TOGARAM1, TOGARAM2, TOLLIP, TOM1, TOM1L1, TOM1L2, TOMM20, TOMM22, TOMM40, TOMM40L, TOMM6, TOMM70, TOP1MT, TOP2A, TOP2B, TOP3A, TOP3B, TOP6BL, TOPORS, TOR1A, TOR1AIP1, TOR1B,
TOR2A, TOR4A, TOX, TOX4, TP53, TP53AIP1, TP53BP2, TP53I11, TP53I13, TP53I3, TP53INP1, TP63, TP73, TPBG, TPCN1, TPD52L1, TPD52L2, TPGS1, TPI1, TPM1, TPM3, TPM4, TPMT, TPP1, TPP2,
TPR, TPRA1, TPRG1, TPRKB, TPRN, TPST1, TPST2, TPT1, TPX2, TRA2A, TRA2B, TRABD, TRABD2A, TRADD, TRAF1, TRAF3, TRAF3IP2, TRAF3IP3, TRAF4, TRAF6, TRAF7, TRAIP, TRAJ10, TRAJ11, TRAJ12,
TRAJ13, TRAJ18, TRAJ19, TRAJ20, TRAJ21, TRAJ22, TRAJ23, TRAJ24, TRAJ25, TRAJ26, TRAJ27, TRAJ28, TRAJ30, TRAJ31, TRAJ32, TRAJ33, TRAJ34, TRAJ35, TRAJ37, TRAJ41, TRAJ42, TRAJ43, TRAJ44, TRAJ45, TRAJ46,
TRAJ47, TRAJ48, TRAJ49, TRAJ50, TRAJ52, TRAJ53, TRAJ54, TRAJ56, TRAJ59, TRAJ6, TRAJ61, TRAJ7, TRAJ9, TRAK1, TRAK2, TRAM1, TRAP1, TRAPPC12, TRAPPC13, TRAPPC14, TRAPPC2, TRAPPC2B, TRAPPC2L, TRAPPC3, TRAPPC4,
TRAPPC5, TRAPPC6A, TRAPPC6B, TRAPPC8, TRAPPC9, TRAV13-1, TRAV9-2, TRBC1, TRBV11-3, TRBV12-4, TRBV13, TRBV30, TRBV5-4, TRDJ1, TRDMT1, TREM1, TREML1, TRERF1, TREX1, TREX2, TRIAP1, TRIB1, TRIB2, TRIB3, TRIL,
TRIM11, TRIM13, TRIM16, TRIM2, TRIM22, TRIM23, TRIM24, TRIM25, TRIM26, TRIM27, TRIM29, TRIM31, TRIM33, TRIM34, TRIM35, TRIM37, TRIM38, TRIM39, TRIM4, TRIM40, TRIM41, TRIM44, TRIM45, TRIM46, TRIM47,
TRIM5, TRIM52, TRIM56, TRIM58, TRIM59, TRIM6, TRIM6-TRIM34, TRIM62, TRIM65, TRIM66, TRIM68, TRIM69, TRIM7, TRIM71, TRIM74, TRIM8, TRIOBP, TRIP10, TRIP12, TRIP13, TRIP4, TRIP6, TRIR, TRMT1, TRMT10A,
TRMT10C, TRMT11, TRMT13, TRMT1L, TRMT2A, TRMT44, TRMT6, TRMT61B, TRMU, TRNAU1AP, TRNP1, TRNT1, TRPC1, TRPC4, TRPC4AP, TRPC7, TRPM1, TRPM2, TRPM4, TRPM7, TRPS1, TRPT1, TRPV2, TRPV3, TRPV6,
TRUB2, TSACC, TSC1, TSC2, TSC22D1, TSC22D2, TSC22D4, TSEN15, TSEN2, TSEN34, TSEN54, TSFM, TSG101, TSGA10, TSHZ1, TSHZ3, TSKU, TSLIG1, TSLIG2, TSLIG3B, TSLP, TSN, TSNARE1, TSNAXIP1, TSPAN1,
TSPAN10, TSPAN13, TSPAN14, TSPAN15, TSPAN18, TSPAN19, TSPAN2, TSPAN3, TSPAN32, TSPAN4, TSPAN9, TSPEAR, TSPO, TSPOAP1, TSPYL4, TSR2, TSR3, TSSC4, TSSK3, TSSK6, TSTD1, TSTD2, TSTD3P, TTBK1, TTBK2,
TTC1, TTC12, TTC13, TTC19, TTC21A, TTC21B, TTC22, TTC23, TTC23L, TTC24, TTC27, TTC28, TTC3, TTC31, TTC32, TTC33, TTC38, TTC39A, TTC39B, TTC39C, TTC4, TTC5, TTC6, TTC7A, TTC9B,
TTC9C, TTF1, TTF2, TTI2, TTL, TTLL11, TTLL12, TTLL13, TTLL4, TTLL6, TTPAL, TTR, TTYH2, TTYH3, TUBA1B, TUBA1C, TUBA4A, TUBA8, TUBB2A, TUBB2B, TUBB3, TUBB4B, TUBG1, TUBGCP3, TUBGCP6,
TUFM, TUFT1, TULP3, TULP4, TUSC1, TUT1, TUT7, TVP23A, TVP23B, TVP23C, TWF1, TWF2, TWIST1, TXK, TXLNA, TXLNB, TXN, TXN2, TXNDC11, TXNDC12, TXNDC15, TXNDC16, TXNDC5, TXNDC9, TXNIP,
TXNL1, TXNL4A, TXNRD1, TXNRD2, TYK2, TYMP, TYMS, TYRO3, TYROBP, TYRP1, TYW1, TYW2, TYW3, TYW5, TZMP1, U2AF2, U2SURP, UACA, UAP1, UBA1, UBA2, UBA3, UBA5, UBA52, UBA6,
UBA7, UBAC2, UBALD1, UBALD2, UBAP1, UBAP2, UBAP2L, UBASH3A, UBASH3B, UBB, UBC, UBD, UBE2B, UBE2C, UBE2D2, UBE2D3, UBE2D4, UBE2E3, UBE2F, UBE2F-SCLY, UBE2G1, UBE2G2, UBE2H, UBE2I, UBE2J1,
UBE2K, UBE2L3, UBE2L5, UBE2N, UBE2O, UBE2Q1, UBE2R2, UBE2S, UBE2V1, UBE2V2, UBE2Z, UBE3B, UBE3D, UBE4A, UBE4B, UBFD1, UBIAD1, UBL5, UBL7, UBN1, UBN2, UBOX5, UBP1, UBQLN1, UBQLN2,
UBQLN4, UBR2, UBR3, UBR5, UBR7, UBTD1, UBTF, UBXN1, UBXN11, UBXN2A, UBXN6, UBXN7, UBXN8, UCHL3, UCHL5, UCK1, UCK2, UCKL1, UCN, UCP2, UFC1, UFD1, UFL1, UFM1, UFSP1,
UFSP2, UGCG, UGGT1, UGGT2, UGT2A3, UGT2B10, UGT2B4, UGT2B7, UGT8, UHRF2, UIMC1, ULBP3, ULK2, ULK3, ULK4, UMPS, UNC119, UNC13D, UNC45A, UNC50, UNC5B, UNC79, UNC80, UNC93B1, UNK,
UNKL, UPF2, UPF3A, UPK3B, UPP1, UPP2, UPRT, UQCC2, UQCC3, UQCC4, UQCC5, UQCC6, UQCR10, UQCRC1, UQCRC2, UQCRH, URB1, URGCP, URGCP-MRPS24, URM1, UROD, UROS, USE1, USF1, USF2,
USHBP1, USP13, USP15, USP16, USP19, USP20, USP21, USP22, USP24, USP25, USP28, USP3, USP30, USP31, USP32, USP33, USP34, USP37, USP38, USP39, USP4, USP40, USP42, USP45, USP46,
USP47, USP48, USP49, USP53, USP54, USP6NL, USP9X, USPL1, UST, UTP11, UTP14A, UTP18, UTP20, UTP23, UTP25, UTP3, UTP6, UTRN, UTS2B, UVRAG, UVSSA, UXS1, UXT, VAC14, VAMP2,
VAMP4, VAMP8, VANGL1, VANGL2, VAPA, VARS1, VARS2, VASH1, VASN, VASP, VAT1L, VAV2, VAX2, VCAM1, VCAN, VCL, VCP, VCPIP1, VCPKMT, VDAC1, VDAC3, VEGFA, VEGFC, VEGFD, VEPH1,
VEZF1, VEZT, VGLL2, VGLL4, VIL1, VILL, VIM, VIRMA, VIT, VKORC1L1, VLDLR, VMA12, VMA21, VMO1, VMP1, VNN2, VNN3P, VPREB3, VPS11, VPS13B, VPS13D, VPS16, VPS18, VPS25, VPS26C,
VPS28, VPS29, VPS33A, VPS33B, VPS36, VPS37A, VPS37B, VPS37C, VPS37D, VPS41, VPS45, VPS50, VPS51, VPS52, VPS53, VPS54, VPS72, VPS8, VPS9D1, VRK1, VRK2, VRK3, VSIG10, VSNL1, VTA1,
VTI1A, VTI1B, VWA1, VWA3B, VWA5A, VWA5B1, VWA5B2, VWA7, VWA8, VWC2, VWC2L, VWCE, VWF, VXN, WAC, WAPL, WARS1, WARS2, WAS, WASF1, WASF2, WASHC2A, WASHC2C, WASHC4, WASHC5,
WASL, WBP1L, WBP4, WDCP, WDFY1, WDFY2, WDFY4, WDHD1, WDPCP, WDR1, WDR11, WDR12, WDR13, WDR17, WDR18, WDR20, WDR24, WDR25, WDR26, WDR31, WDR36, WDR37, WDR4, WDR43, WDR44,
WDR45B, WDR46, WDR47, WDR48, WDR53, WDR59, WDR5B, WDR6, WDR62, WDR7, WDR70, WDR73, WDR74, WDR75, WDR77, WDR81, WDR83, WDR83OS, WDR87, WDR89, WDR90, WDR91, WDTC1, WEE1, WFDC2,
WFIKKN1, WHAMM, WHR1, WHRN, WIF1, WIPF1, WIPF2, WIPI1, WIZ, WNK1, WNK2, WNK4, WNT1, WNT10A, WNT2B, WNT5A, WNT5B, WNT7A, WNT7B, WNT9B, WRAP53, WRNIP1, WSB2, WSCD1, WT1,
WTAP, WTIP, WWC1, WWC2, WWOX, WWP2, WWTR1, XBP1, XDH, XIRP2, XKR4, XKR6, XKR8, XKR9, XKRX, XPA, XPC, XPNPEP1, XPNPEP3, XPO1, XPO5, XPO6, XPO7, XPOT, XRCC5,
XRCC6, XRN1, XRN2, XRRA1, XTBD1, XXYLT1, XYLB, XYLT1, XYLT2, YAE1, YAF2, YAP1, YARS1, YARS2, YBEY, YBX1, YBX2, YBX3, YEATS2, YIF1A, YIF1B, YIPF1, YIPF2, YIPF3, YIPF4,
YIPF6, YJU2, YJU2B, YKT6, YLPM1, YME1L1, YOD1, YPEL1, YPEL3, YPEL4, YPEL5, YRDC, YTHDC1, YTHDC2, YTHDF1, YTHDF2, YTHDF3, YWHAB, YWHAE, YWHAQ, YWHAZ, ZACN, ZAN, ZAP70, ZAR1L,
ZBBX, ZBED11, ZBED2, ZBED3, ZBED4, ZBED5, ZBED6, ZBED8, ZBP1, ZBTB1, ZBTB10, ZBTB11, ZBTB12, ZBTB14, ZBTB18, ZBTB20, ZBTB21, ZBTB24, ZBTB25, ZBTB26, ZBTB32, ZBTB35, ZBTB37, ZBTB38, ZBTB4,
ZBTB40, ZBTB41, ZBTB42, ZBTB44, ZBTB45, ZBTB47, ZBTB5, ZBTB6, ZBTB7A, ZBTB7B, ZC2HC1A, ZC2HC1C, ZC3H10, ZC3H11A, ZC3H12C, ZC3H12D, ZC3H15, ZC3H18, ZC3H3, ZC3H4, ZC3H6, ZC3H7A, ZC3H7B, ZC3H8, ZC3HAV1,
ZC3HC1, ZCCHC12, ZCCHC2, ZCCHC24, ZCCHC4, ZCCHC8, ZCCHC9, ZCRB1, ZCWPW1, ZCWPW2, ZDHHC1, ZDHHC12, ZDHHC14, ZDHHC16, ZDHHC18, ZDHHC20, ZDHHC21, ZDHHC23, ZDHHC24, ZDHHC4, ZDHHC5, ZDHHC6, ZDHHC7, ZDHHC8, ZEB1,
ZEB2, ZER1, ZFAND2A, ZFAND2B, ZFAND3, ZFAND4, ZFAND5, ZFAND6, ZFHX2, ZFHX3, ZFHX4, ZFP1, ZFP2, ZFP28, ZFP30, ZFP36, ZFP36L1, ZFP36L2, ZFP37, ZFP62, ZFP64, ZFP91, ZFP91-CNTF, ZFPL1, ZFPM2,
ZFR, ZFTA, ZFTRAF1, ZFYVE1, ZFYVE16, ZFYVE21, ZFYVE26, ZFYVE9, ZGPAT, ZGRF1, ZHX1, ZHX1-C8orf76, ZHX2, ZIC2, ZKSCAN1, ZKSCAN2, ZKSCAN3, ZKSCAN4, ZKSCAN5, ZKSCAN8, ZMAT2, ZMAT5, ZMIZ1, ZMPSTE24, ZMYM1,
ZMYM5, ZMYM6, ZMYND11, ZMYND8, ZNF10, ZNF106, ZNF117, ZNF121, ZNF133, ZNF134, ZNF138, ZNF14, ZNF141, ZNF142, ZNF143, ZNF148, ZNF155, ZNF165, ZNF169, ZNF175, ZNF180, ZNF181, ZNF182, ZNF184, ZNF189,
ZNF19, ZNF195, ZNF2, ZNF200, ZNF202, ZNF205, ZNF211, ZNF212, ZNF213, ZNF217, ZNF219, ZNF221, ZNF223, ZNF224, ZNF225, ZNF226, ZNF227, ZNF23, ZNF230, ZNF232, ZNF235, ZNF239, ZNF25, ZNF250, ZNF256,
ZNF26, ZNF264, ZNF268, ZNF274, ZNF276, ZNF277, ZNF280A, ZNF280C, ZNF280D, ZNF281, ZNF282, ZNF283, ZNF286A, ZNF292, ZNF3, ZNF30, ZNF302, ZNF304, ZNF318, ZNF319, ZNF320, ZNF321P, ZNF324, ZNF326, ZNF329,
ZNF331, ZNF335, ZNF33A, ZNF33B, ZNF34, ZNF343, ZNF346, ZNF350, ZNF354B, ZNF358, ZNF366, ZNF367, ZNF383, ZNF384, ZNF391, ZNF394, ZNF395, ZNF397, ZNF398, ZNF407, ZNF408, ZNF410, ZNF417, ZNF423, ZNF425,
ZNF426, ZNF431, ZNF433, ZNF436, ZNF440, ZNF443, ZNF444, ZNF449, ZNF45, ZNF451, ZNF460, ZNF461, ZNF467, ZNF473, ZNF474, ZNF48, ZNF484, ZNF487, ZNF488, ZNF490, ZNF491, ZNF497, ZNF502, ZNF503, ZNF507,
ZNF513, ZNF514, ZNF516, ZNF517, ZNF518A, ZNF519, ZNF521, ZNF524, ZNF525, ZNF529, ZNF530, ZNF532, ZNF544, ZNF547, ZNF549, ZNF552, ZNF554, ZNF555, ZNF558, ZNF561, ZNF566, ZNF569, ZNF57, ZNF571, ZNF576,
ZNF579, ZNF580, ZNF581, ZNF583, ZNF584, ZNF585B, ZNF587B, ZNF592, ZNF593, ZNF594, ZNF595, ZNF596, ZNF598, ZNF599, ZNF605, ZNF606, ZNF608, ZNF609, ZNF610, ZNF613, ZNF614, ZNF620, ZNF622, ZNF623, ZNF624,
ZNF627, ZNF628, ZNF629, ZNF641, ZNF644, ZNF646, ZNF649, ZNF652, ZNF653, ZNF654, ZNF658, ZNF668, ZNF669, ZNF670, ZNF670-ZNF695, ZNF672, ZNF674, ZNF681, ZNF687, ZNF688, ZNF689, ZNF691, ZNF696, ZNF697, ZNF7,
ZNF703, ZNF704, ZNF705EP, ZNF706, ZNF707, ZNF709, ZNF710, ZNF713, ZNF717, ZNF721, ZNF732, ZNF737, ZNF740, ZNF75D, ZNF76, ZNF764, ZNF768, ZNF770, ZNF771, ZNF775, ZNF776, ZNF781, ZNF783, ZNF784, ZNF785,
ZNF786, ZNF787, ZNF789, ZNF79, ZNF790, ZNF791, ZNF792, ZNF8, ZNF805, ZNF813, ZNF814, ZNF816, ZNF821, ZNF823, ZNF827, ZNF83, ZNF830, ZNF839, ZNF84, ZNF846, ZNF850, ZNF860, ZNF862, ZNF878, ZNF879,
ZNF891, ZNF92, ZNFX1, ZNHIT1, ZNHIT2, ZNHIT3, ZNHIT6, ZNRD2, ZNRF1, ZNRF2, ZP3, ZPBP, ZPBP2, ZPLD1, ZRANB2, ZRANB3, ZSCAN12, ZSCAN2, ZSCAN21, ZSCAN26, ZSCAN30, ZSCAN31, ZSCAN9, ZSWIM4, ZSWIM5,
ZSWIM6, ZSWIM7, ZSWIM8, ZSWIM9, ZUP1, ZW10, ZWILCH, ZYX, ZZEF1, ZZZ3
